Gene set: Homeobox, conserved site
Species: Homo sapiens
Database: Harmonizome dataset InterPro Predicted Protein Domain Annotations
Link: https://www.ebi.ac.uk/interpro/entry/IPR017970
Set type: protein domain
Association: protein-protein domain associations by sequence similarity to domain signatures
Measurement: association by computational motif search

Genes (184):
EMX2, PBX2, GSC, RAX, IRX1, LEUTX, HOXD11, NANOG, BARX1, POU4F1, NKX6-1, VAX2, PDX1, LHX1, TLX3, LHX9, HOXB1, HOXA13, SIX4, SHOX2, ALX3, POU3F2, HOXB3, DRGX, NKX6-2,
RHOXF2, ISL2, ESX1, LMX1A, BARHL1, HOXC6, OTX1, ALX4, NKX3-2, POU3F1, TLX2, PRRX1, MIXL1, HOXB2, HOXB6, ARX, IRX3, PRRX2, ZFHX2, HMX2, PITX2, MEOX1, HOXC4, LHX3, HOXC9,
DUX1, CDX4, HOXC11, HOXB8, SIX1, SHOX, DLX3, SIX2, IRX2, NKX6-3, HOXD12, HOXA10, HOXA11, DLX4, LHX4, NKX2-5, ARGFX, POU2F3, OTP, NKX3-1, DLX6, PAX3, DLX2, EN2, HESX1,
GSX2, CRX, DMBX1, UNCX, HOXA7, OTX2, EN1, GSX1, HOXA4, PROP1, IRX5, NKX2-2, VSX2, MSX1, HMX3, HOXC5, POU5F1, VAX1, TLX1, NKX2-4, HOXB4, DLX1, HOXA1, DLX5, IRX6,
POU3F3, GBX1, HOXA2, CDX2, LHX2, POU4F2, DPRX, HOXC13, HOXA9, ANHX, VENTX, HOXB7, HOXD3, LHX8, BARX2, DBX1, PITX3, PITX1, HOXD10, POU3F4, HOXD8, HOXC10, CDX1, NKX2-8, PHOX2A,
MSX2, ISL1, PBX3, EVX2, PHOX2B, DBX2, EMX1, RHOXF1, HOXB13, HOXD13, ALX1, RHOXF2B, PAX7, POU2F2, POU4F3, HOXD9, LMX1B, HLX, NKX1-2, HHEX, ZFHX4, RAX2, LHX6, GSC2, DUX5,
HOXC12, HOXB5, BARHL2, POU1F1, MKX, EVX1, LHX5, LBX1, CUX2, HMX1, ZFHX3, NKX2-6, HOXB9, SIX5, HOXA3, MNX1, NKX2-1, POU2F1, PAX4, HOXA5, PBX1, GBX2, HOXD1, BSX, CUX1,
HOXA6, HOXC8, HOXD4, MEOX2, POU5F1B, PAX6, NKX2-3, VSX1, IRX4
